Organism: Candida parapsilosis CDC317
Source: Gene Ontology annotations
Aspect: biological process
Evidence codes: IEA electronic annotation

Genes annotated directly (2):
- CPAR2_602210 (uncharacterized protein): acts upstream of or within, IEA
- CDC15 (serine/threonine protein kinase): acts upstream of or within, IEA

GO term: regulation of protein localization to mitotic spindle pole body
Any process that modulates the frequency, rate or extent of protein localization to mitotic spindle pole body.
Identifier: GO:1902542
Synonyms: regulation of protein localisation to mitotic spindle pole body
Parent terms: is a regulation of protein localization to spindle pole body
Regulates: regulates protein localization to mitotic spindle pole body
